# CCL2

Organism: Homo sapiens
Source: Harmonizome dataset Guide to Pharmacology Protein Ligands of Receptors
Set type: ligand (protein)
Association: receptor-ligand (protein) associations by expert curation
Measurement: association by literature curation

chemokine (C-C motif) ligand 2. This gene is one of several cytokine genes clustered on the q-arm of chromosome 17. Chemokines are a superfamily of secreted proteins involved in immunoregulatory and inflammatory processes. The superfamily is divided into four subfamilies based on the arrangement of N-terminal cysteine residues of the mature peptide. This chemokine is a member of the CC subfamily which is characterized by two adjacent cysteine residues. This cytokine displays chemotactic activity for monocytes and basophils but not for neutrophils or eosinophils. It has been implicated in the pathogenesis of diseases characterized by monocytic infiltrates, like psoriasis, rheumatoid arthritis and atherosclerosis. It binds to chemokine receptors CCR2 and CCR4. [provided by RefSeq, Jul 2013] (NCBI Entrez Gene Database, 6347)

Genes (3):
- CCR2 (C-C motif chemokine receptor 2)
- CCR3 (C-C motif chemokine receptor 3)
- CCR5 (C-C motif chemokine receptor 5)

Link: http://www.guidetopharmacology.org/GRAC/LigandDisplayForward?ligandId=6347
